Organism: Homo sapiens
Source: RegNetwork

Targets (5):
HPSE, ESR1, HSP90AA1, EWSR1, RIT2

Regulator: POU4F1 (POU class 4 homeobox 1)
